SARS Perturbation 76 Down Genes from GEN3VA Mouse Lung; Accession: GSE68820 Platform: GPL7202 Entry 1
Mus musculus, Enrichr library COVID-19 Related Gene Sets 2021

Study: GSE68820
Set type: gene sets from coronavirus studies: infection signatures, host interactors and screen hits
Resource: https://maayanlab.cloud/covid19/

Genes (75):
Myh6, Tmem182, Ckmt2, Dhrs7c, Mettl21c, ZNF442, Pgam2, Stmn3, Myl7, Dct, CST9L, Myh4, Mybpc3, Mogat1, Bpifa1, Ccl17, Fabp4, Srl, Cidea, Mybphl, Lctl, Ca3, Tnnt2, Kcna1, Txlnb,
Cck, Fabp3, Ttn, Adipoq, Gsta5, Myl4, Il36g, Nppa, Kcna6, Plin4, Bex1, Npy, Itgb1bp2, Plin1, Fabp1, Ckm, Krt15, Cyp2e1, Cdh26, Casq2, Tnni3, Retn, Enpp6, Cd207, S100a9,
Myh8, Kcnj3, Popdc1, Pon1, Cox7a1, Cyp1a1, Cfd, Ankrd33, Csrp3, Cidec, Tmem45b, Obscn, Xirp2, Hspb3, Trdn, Doc2b, Vat1l, Ebf2, Mb, Ccl24, Ryr2, Myom2, Myl1, Alox15, Thrsp
